Organism: Xenopus tropicalis
Source: Gene Ontology annotations
Aspect: molecular function
Evidence codes: IBA biological aspect of ancestor; IEA electronic annotation

Genes annotated directly (3):
- acp6: enables, IEA
- acp1: enables, IEA
- acp7: enables, IEA

Genes annotated directly: enables, IEA; IBA (4):
acp2 acp3 acp4 acp5

GO term: acid phosphatase activity
Catalysis of the reaction: an orthophosphoric monoester + H2O = an alcohol + phosphate, with an acid pH optimum.
Identifier: GO:0003993
Parent terms: is a phosphatase activity
